Pathway: AndrogenReceptor
Species: Homo sapiens
Database: NetPath, ConsensusPathDB

Genes (142):
- BRINP1 (BMP/retinoic acid inducible neural specific 1)
- NCOR2 (nuclear receptor corepressor 2)
- PSMC3IP (PSMC3 interacting protein)
- NSD2 (nuclear receptor binding SET domain protein 2)
- TGFB1I1 (transforming growth factor beta 1 induced transcript 1)
- FLNA (filamin A)
- PARP1 (poly(ADP-ribose) polymerase 1)
- ATF2 (activating transcription factor 2)
- FHL2 (four and a half LIM domains 2)
- CASP1 (caspase 1)
- RNF4 (ring finger protein 4)
- UBE2I (ubiquitin conjugating enzyme E2 I)
- TCF4 (transcription factor 4)
- KAT7 (lysine acetyltransferase 7)
- GTF2F1 (general transcription factor IIF subunit 1)
- HDAC1 (histone deacetylase 1)
- CASP3 (caspase 3)
- RUNX2 (RUNX family transcription factor 2)
- RB1 (RB transcriptional corepressor 1)
- CASP7 (caspase 7)
- GTF2H4 (general transcription factor IIH subunit 4)
- TOP1 (DNA topoisomerase I)
- GTF2H2 (general transcription factor IIH subunit 2)
- ZMIZ2 (zinc finger MIZ-type containing 2)
- NCOA4 (nuclear receptor coactivator 4)
- RANBP9 (RAN binding protein 9)
- CCND3 (cyclin D3)
- GSN (gelsolin)
- DDC (dopa decarboxylase)
- PPP1CA (protein phosphatase 1 catalytic subunit alpha)
- EFCAB6 (EF-hand calcium binding domain 6)
- XRCC5 (X-ray repair cross complementing 5)
- VIP (vasoactive intestinal peptide)
- CASP8 (caspase 8)
- GTF2H3 (general transcription factor IIH subunit 3)
- PELP1 (proline, glutamate and leucine rich protein 1)
- MAGEA11 (MAGE family member A11)
- ESR1 (estrogen receptor 1)
- SMARCE1 (SWI/SNF related BAF chromatin remodeling complex subunit E1)
- NCOA3 (nuclear receptor coactivator 3)
- RACK1 (receptor for activated C kinase 1)
- PTEN (phosphatase and tensin homolog)
- PIAS4 (protein inhibitor of activated STAT 4)
- PARK7 (Parkinsonism associated deglycase)
- CDK5 (cyclin dependent kinase 5)
- SRY (sex determining region Y)
- BRCA1 (BRCA1 DNA repair associated)
- DDX5 (DEAD-box helicase 5)
- FOXA1 (forkhead box A1)
- EP300 (EP300 lysine acetyltransferase)
- TRIM68 (tripartite motif containing 68)
- CDC25A (cell division cycle 25A)
- SLC25A4 (solute carrier family 25 member 4)
- HSP90B1 (heat shock protein 90 beta family member 1)
- NCOA6 (nuclear receptor coactivator 6)
- GTF2F2 (general transcription factor IIF subunit 2)
- PAK6 (p21 (RAC1) activated kinase 6)
- HSPA1A (heat shock protein family A (Hsp70) member 1A)
- SRC (SRC proto-oncogene, non-receptor tyrosine kinase)
- AR (androgen receptor)
- RNF14 (ring finger protein 14)
- COX5B (cytochrome c oxidase subunit 5B)
- PIK3R1 (phosphoinositide-3-kinase regulatory subunit 1)
- NR2C1 (nuclear receptor subfamily 2 group C member 1)
- SP1 (Sp1 transcription factor)
- SVIL (supervillin)
- SIRT1 (sirtuin 1)
- SNURF (SNRPN upstream open reading frame)
- HSP90AA1 (heat shock protein 90 alpha family class A member 1)
- APPL1 (adaptor protein, phosphotyrosine interacting with PH domain and leucine zipper 1)
- RBAK (RB associated KRAB zinc finger)
- RCHY1 (ring finger and CHY zinc finger domain containing 1)
- TLE5 (TLE family member 5, transcriptional modulator)
- PXN (paxillin)
- PIAS3 (protein inhibitor of activated STAT 3)
- NCOA2 (nuclear receptor coactivator 2)
- KAT5 (lysine acetyltransferase 5)
- NR2C2 (nuclear receptor subfamily 2 group C member 2)
- BAG1 (BAG cochaperone 1)
- ERCC2 (ERCC excision repair 2, TFIIH core complex helicase subunit)
- JUN (Jun proto-oncogene, AP-1 transcription factor subunit)
- PRMT1 (protein arginine methyltransferase 1)
- CAV1 (caveolin 1)
- SMAD3 (SMAD family member 3)
- DAXX (death domain associated protein)
- PNRC1 (proline rich nuclear receptor coactivator 1)
- NONO (non-POU domain containing octamer binding)
- RNF6 (ring finger protein 6)
- KAT2B (lysine acetyltransferase 2B)
- DAPK3 (death associated protein kinase 3)
- HSPA5 (heat shock protein family A (Hsp70) member 5)
- TGIF1 (TGFB induced factor homeobox 1)
- CDK9 (cyclin dependent kinase 9)
- EGFR (epidermal growth factor receptor)
- TMF1 (TATA element modulatory factor 1)
- ARNT (aryl hydrocarbon receptor nuclear translocator)
- PIK3R2 (phosphoinositide-3-kinase regulatory subunit 2)
- CREB1 (cAMP responsive element binding protein 1)
- SPDEF (SAM pointed domain containing ETS transcription factor)
- DBT (dihydrolipoamide branched chain transacylase E2)
- PRMT2 (protein arginine methyltransferase 2)
- PATZ1 (POZ/BTB and AT hook containing zinc finger 1)
- HSPA4 (heat shock protein family A (Hsp70) member 4)
- SENP1 (SUMO specific peptidase 1)
- LAMTOR5 (late endosomal/lysosomal adaptor, MAPK and MTOR activator 5)
- ERCC3 (ERCC excision repair 3, TFIIH core complex helicase subunit)
- CTNNB1 (catenin beta 1)
- SF1 (splicing factor 1)
- CCNE1 (cyclin E1)
- NR0B2 (nuclear receptor subfamily 0 group B member 2)
- PTK2 (protein tyrosine kinase 2)
- CCNH (cyclin H)
- GTF2H1 (general transcription factor IIH subunit 1)
- ZMIZ1 (zinc finger MIZ-type containing 1)
- NCOA1 (nuclear receptor coactivator 1)
- NELFCD (negative elongation factor complex member C/D)
- STAT3 (signal transducer and activator of transcription 3)
- MNAT1 (MNAT1 component of CDK activating kinase)
- CDK7 (cyclin dependent kinase 7)
- KDM4C (lysine demethylase 4C)
- IL6ST (interleukin 6 cytokine family signal transducer)
- RAC3 (Rac family small GTPase 3)
- CEBPA (CCAAT enhancer binding protein alpha)
- CDC25B (cell division cycle 25B)
- SIN3A (SIN3 transcription regulator family member A)
- AHR (aryl hydrocarbon receptor)
- MDM2 (MDM2 proto-oncogene)
- HSPA8 (heat shock protein family A (Hsp70) member 8)
- NSD1 (nuclear receptor binding SET domain protein 1)
- XRCC6 (X-ray repair cross complementing 6)
- CDK11B (cyclin dependent kinase 11B)
- AKT1 (AKT serine/threonine kinase 1)
- GSK3B (glycogen synthase kinase 3 beta)
- KDM3A (lysine demethylase 3A)
- RAN (RAN, member RAS oncogene family)
- NCOR1 (nuclear receptor corepressor 1)
- HSPB1 (heat shock protein family B (small) member 1)
- CCND1 (cyclin D1)
- LPXN (leupaxin)
- CDC37 (cell division cycle 37, HSP90 cochaperone)
- HDAC7 (histone deacetylase 7)
- PRDX1 (peroxiredoxin 1)
